Organism: Escherichia coli K-12 MG1655
Source: iModulonDB, dataset precise1k
Method: independent component analysis of an RNA expression compendium
Expression variance explained: 1.34%

Member genes:
- dcuC (b0621): anaerobic C4-dicarboxylate transporter DcuC [Inorganic ion transport and metabolism]
- dmsA (b0894): dimethyl sulfoxide reductase subunit A [Energy production and conversion]
- dmsB (b0895): dimethyl sulfoxide reductase subunit B [Energy production and conversion]
- dmsC (b0896): dimethyl sulfoxide reductase subunit C [Function unknown]
- pflB (b0903): pyruvate formate-lyase [Energy production and conversion]
- ompW (b1256): outer membrane protein W [Cell wall/membrane/envelope biogenesis]
- yciE (b1257): DUF892 domain-containing protein YciE [Function unknown]
- yciF (b1258): DUF892 domain-containing protein YciF [Function unknown]
- fdnG (b1474): formate dehydrogenase N subunit alpha [Energy production and conversion]
- ynfE (b1587): putative selenate reductase YnfE [Energy production and conversion]
- ynfF (b1588): putative selenate reductase YnfF [Energy production and conversion]
- ynfG (b1589): putative oxidoreductase YnfG [Energy production and conversion]
- ynfH (b1590): putative menaquinol dehydrogenase [Function unknown]
- ynfM (b1596): putative transporter YnfM [Amino acid transport and metabolism]
- ydjY (b1751): 4Fe-4S ferredoxin-type domain-containing protein YdjY
- ydjZ (b1752): DedA family protein YdjZ [Function unknown]
- ynjA (b1753): AhpD-like domain-containing protein YnjA [Function unknown]
- ynjE (b1757): molybdopterin synthase sulfurtransferase [Cell wall/membrane/envelope biogenesis]
- yoaG (b1796): DUF1869 domain-containing protein YoaG [Function unknown]
- yeaR (b1797): DUF1971 domain-containing protein YeaR [Inorganic ion transport and metabolism]
- alaE (b2670): L-alanine exporter [Intracellular trafficking, secretion, and vesicular transport]
- hypB (b2727): hydrogenase isoenzymes nickel incorporation protein HypB [Transcription]
- hypC (b2728): hydrogenase 3 maturation protein HypC [Post-translational modification, protein turnover,and chaperones]
- hypD (b2729): Fe-(CN)2CO cofactor assembly scaffold protein HypD [Post-translational modification, protein turnover,and chaperones]
- hypE (b2730): hydrogenase maturation protein, carbamoyl dehydratase [Post-translational modification, protein turnover,and chaperones]
- hybB (b2995): hydrogenase 2 membrane subunit [Energy production and conversion]
- hybA (b2996): hydrogenase 2 iron-sulfur protein [Energy production and conversion]
- yhbV (b3159): putative peptidase YhbV [Post-translational modification, protein turnover,and chaperones]
- nirD (b3366): nitrite reductase subunit NirD [Inorganic ion transport and metabolism]
- nirC (b3367): nitrite transporter NirC [Inorganic ion transport and metabolism]
- feoA (b3408): ferrous iron transport protein A [Inorganic ion transport and metabolism]
- feoC (b3410): ferrous iron transport protein FeoC [Transcription]
- nikA (b3476): Ni(2(+)) ABC transporter periplasmic binding protein [Amino acid transport and metabolism]
- ccp (b3518): cytochrome c peroxidase [Energy production and conversion]
- fumB (b4122): fumarase B [Energy production and conversion]
- dcuB (b4123): anaerobic C4-dicarboxylate transporter DcuB [Function unknown]
- frdD (b4151): fumarate reductase membrane protein FrdD [Energy production and conversion]
- frdC (b4152): fumarate reductase membrane protein FrdC [Energy production and conversion]
- frdB (b4153): fumarate reductase iron-sulfur protein [Energy production and conversion]
- frdA (b4154): fumarate reductase flavoprotein subunit [Energy production and conversion]
- nrdG (b4237): anaerobic ribonucleoside-triphosphate reductase activating protein [Post-translational modification, protein turnover,and chaperones]
- nrdD (b4238): anaerobic ribonucleoside-triphosphate reductase [Nucleotide transport and metabolism]
- yjiL (b4334): putative ATPase, activator of (R)-hydroxyglutaryl-CoA dehdratase [Lipid transport and metabolism]
- yjiM (b4335): putative dehydratase subunit [Amino acid transport and metabolism]
- yjjW (b4379): putative glycyl-radical enzyme activating enzyme YjjW [Post-translational modification, protein turnover,and chaperones]
- ybgU (b4735): protein YbgU

iModulon: Fnr-1 iModulon
Regulator: Fnr
Function: Transition from aerobic to anaerobic growth; anaerobic reductase and hydrogenase activity
Category: Uncharacterized
Overlap with the known regulon: precision 63%, recall 10%
